# smooth muscle cell-matrix adhesion

Organism: Macaca mulatta
Source: Gene Ontology annotations
Aspect: biological process
Evidence codes: IEA electronic annotation

The binding of a smooth muscle cell to the extracellular matrix via adhesion molecules.

Genes annotated directly (2):
- DDR1 (discoidin domain receptor tyrosine kinase 1): involved in, IEA
- VTN (vitronectin): involved in, IEA

Identifier: GO:0061302
Parent terms: is a cell-matrix adhesion
